Organism: Caenorhabditis elegans
Source: Gene Ontology annotations
Aspect: biological process
Evidence codes: IGI genetic interaction; IMP mutant phenotype; ISS sequence or structural similarity

Genes annotated directly (15):
- eat-4 (Major facilitator superfamily (MFS) profile domain-containing protein;putative vesicular glutamate transporter eat-4): involved in, IGI with egl-3 PMID:11717360; IMP PMID:11717360
- egl-3 (Neuroendocrine convertase 2): involved in, IGI with glr-1 PMID:11717360; IGI with eat-4 PMID:11717360; IMP PMID:11717360
- glr-1 (Glutamate receptor 1): involved in, IGI with egl-3 PMID:11717360; IMP PMID:11717360; IMP PMID:7477293; IMP PMID:9753322
- lin-10 (Protein lin-10): involved in, IMP PMID:11717360
- mec-1 (BPTI/Kunitz inhibitor domain-containing protein;CRE-MEC-1 protein;Papilin): involved in, IMP PMID:7227647
- mec-10 (Degenerin mec-10): involved in, IMP PMID:7227647
- mec-12 (Detyrosinated tubulin alpha-3 chain): involved in, IMP PMID:7227647
- mec-2 (Band 7 domain-containing protein;Mechanosensory protein 2): involved in, IMP PMID:7227647
- mec-3 (Mechanosensory protein 3): involved in, IMP PMID:7227647
- mec-4 (Degenerin mec-4): involved in, IMP PMID:7227647
- mec-6 (Mechanosensory abnormality protein 6): involved in, IMP PMID:7227647
- mec-7 (Tubulin beta-1 chain): involved in, IMP PMID:7227647
- mec-9 (Kunitz/Bovine pancreatic trypsin inhibitor domain protein): involved in, IMP PMID:8562083
- pezo-1 (Piezo-type mechanosensitive ion channel component 1): involved in, ISS
- unc-86 (Transcription factor unc-86): involved in, IMP PMID:7227647; IMP PMID:7262539

Further genes annotated to more specific terms (18):
- cat-2 (Biopterin-dependent aromatic amino acid hydroxylase family profile domain-containing protein;Tyrosine 3-monooxygenase)
- dmd-10 (Doublesex- and mab-3-related transcription factor dmd-10)
- dop-1 (Dopamine receptor 1)
- flp-1 (SQPNFLRF-amide)
- ldb-1 (LIM domain-binding protein 1;LIM interaction domain-containing protein)
- lgc-55 (Ligand-Gated ion Channel)
- lov-1 (Location of vulva defective 1)
- mec-14 (NADP-dependent oxidoreductase domain-containing protein)
- mec-15 (F-box/WD repeat-containing protein mec-15)
- mec-18 (AMP-binding domain-containing protein)
- mps-1 (MiRP K channel accessory Subunit)
- pkd-2 (Polycystin-2)
- rab-6.2 (Ras-related protein rab-6.2)
- rme-8 (J domain-containing protein)
- smu-1 (Smu-1 suppressor of mec-8 and unc-52 protein)
- smu-2 (Smu-2 suppressor of mec-8 and unc-52 protein)
- snx-1 (PX domain-containing protein)
- vps-4 (vesicle-fusing ATPase)

GO term: response to mechanical stimulus
Any process that results in a change in state or activity of a cell or an organism (in terms of movement, secretion, enzyme production, gene expression, etc.) as a result of a mechanical stimulus.
Identifier: GO:0009612
Synonyms: mechanical stimulus response
Parent terms: is a response to external stimulus; is a response to abiotic stimulus
Child terms with annotated genes: mechanosensory behavior (26); detection of mechanical stimulus (14); cellular response to mechanical stimulus (1)
